Ras protein signal transduction
Drosophila melanogaster, Gene Ontology annotations

An intracellular signaling cassette in which a small monomeric GTPase of the Ras subfamily relays a signal.

Identifier: GO:0007265
Synonyms: Ras mediated signal transduction
Parent terms: is a small GTPase-mediated signal transduction
Aspect: biological process
Evidence codes: HGI high-throughput genetic interaction; IBA biological aspect of ancestor; IDA direct assay; IGI genetic interaction; IMP mutant phenotype; IPI physical interaction; ISS sequence or structural similarity

Genes annotated directly (10):
- Nf1 (Neurofibromin 1): involved in, IGI with Sos PMID:11567138; IGI with Ras85D PMID:11567138
- Ras85D (Ras oncogene at 85D): involved in, HGI with Ras85D PMID:24643257; IMP PMID:24643257; IBA
- Lrr47 (Leucine-rich repeat 47): involved in, ISS PMID:9602138
- Rala (Ras-like protein A): involved in, IGI with Rgl PMID:12529414; IBA
- C3G (C3G guanyl-nucleotide exchange factor): involved in, IMP PMID:9878058; IBA
- PlexA (Plexin A): involved in, IDA PMID:22500634
- Plzf (Promyelocytic leukemia zinc finger): involved in, IGI with Ras85D PMID:22544070
- drk (downstream of receptor kinase): involved in, IPI with Sos PMID:8462098; IPI with UniProtKB:P00533 PMID:8462098
- Ras64B (Ras oncogene at 64B): involved in, ISS; IBA
- Raf (Raf oncogene): involved in, HGI with Ras85D PMID:24643257

Genes annotated directly: involved in, IBA (12):
CG34393, CG4853, CG5555, CG7369, Dok, Epac, ksr, PDZ-GEF, Rgl, Ric, Sos, Usp8
